Disease: partial lipodystrophy
Species: Xenopus laevis
Database: Alliance of Genome Resources disease annotations
Description: A lipodystrophy that is characterized by partial loss of adipose tissue.
Identifier: DOID:0080299
Synonyms: APLD; Barraquer-Simons Syndrome; Lipodystrophy, Cephalothoracic Type; partial lipodystrophy, acquired; progressive partial lipodystrophy
Parent terms: is a lipodystrophy
Child terms with annotated genes: familial partial lipodystrophy (14)
Evidence codes: IEA electronic annotation

Associated genes (2):
- lmnb2.L (lamin B2 L homeolog): implicated via orthology, IEA based on LMNB2 (Hsa)
- lmnb2.S (lamin B2 S homeolog): implicated via orthology, IEA based on LMNB2 (Hsa)

Further genes annotated to more specific terms (14):
- adra2a.L (adrenoceptor alpha 2A L homeolog)
- adra2a.S (adrenoceptor alpha 2A S homeolog)
- cav1.L (caveolin 1 L homeolog)
- cav1.S (caveolin 1 S homeolog)
- cidec.L (cell death inducing DFFA like effector c L homeolog)
- cidec.S (cell death inducing DFFA like effector c S homeolog)
- lipe.L (lipase, hormone-sensitive L homeolog)
- lipe.S (lipase, hormone-sensitive S homeolog)
- lmna.L (lamin A/C L homeolog)
- lmna.S (lamin A/C S homeolog)
- notch3.L (notch 3 L homeolog)
- notch3.S (notch 3 S homeolog)
- plaat3.L (phospholipase A and acyltransferase 3 L homeolog)
- plin1.L (perilipin 1 L homeolog)
